Organism: Homo sapiens
Source: DSigDB
Evidence: kinase inhibitor profiling, GSK panel

Targets (1):
- EGFR (epidermal growth factor receptor): 8.75% of control activity at 1uM

Compound: GW580496A
